# epidermis (part 1 of 2)

Organism: Mus musculus
Source: Alliance of Genome Resources curated wild-type expression
Aspect: anatomical structure

Genes expressed here (640):
- 2900026A02Rik: (TS23, RNA in situ) PMID:21267068
- Abca12: (TS27, western) PMID:24293640; (TS26, western) PMID:24293640; 1 more
- Abcc6: (TS27, RNA in situ) PMID:15900406
- Abhd14b: (TS23, RNA in situ) PMID:21267068
- Abhd17c (abhydrolase domain containing 17C): (TS23, RNA in situ) PMID:21267068
- Abhd5: (TS26, RT-PCR) PMID:31356814; (TS27, western) PMID:27725204
- Acaa2: (TS23, RNA in situ) PMID:21267068
- Ackr4: (TS28, knock-in reporter)
- Acot1: (TS23, RNA in situ) PMID:21267068
- Acp5: (TS26, RNA in situ) PMID:10853965; (TS26, immunohistochemistry) PMID:10853965
- Acsl1: (TS23, RNA in situ) PMID:21267068
- Acvr1: (TS20, immunohistochemistry) PMID:10704880
- Adamts15: (TS21, RNA in situ) PMID:24220035
- Adamts17: (TS21, RNA in situ) PMID:41034152; (TS24, RNA in situ) PMID:41034152
- Adamts20: (TS22, RNA in situ) PMID:12925592; (TS23, RNA in situ) PMID:12925592
- Adamtsl2 (ADAMTS-like 2): (TS25, immunohistochemistry) PMID:17509843; (TS25, RNA in situ) PMID:17509843
- Adamtsl5: (TS24, immunohistochemistry) PMID:23010571
- Adgrb2: (TS28, knock-in reporter)
- Adgre1: (TS21, immunohistochemistry) PMID:9560474; (TS28, immunohistochemistry) PMID:9560474; 1 more
- Adgrg1: (TS23, RNA in situ) PMID:21267068
- Adh1: (TS26, RNA in situ) PMID:16047160; (TS24, RNA in situ) PMID:8892527
- Adh4: (TS28, RNA in situ) PMID:16047160
- Adh7: (TS21, RNA in situ) PMID:16047160; (TS28, RNA in situ) PMID:16047160; 1 more
- Adipor2: (TS28, knock-in reporter)
- Aff4: (TS24, immunohistochemistry) PMID:33369874
- Agrn: (TS22, immunohistochemistry) PMID:15623520; (TS26, knock-in reporter) PMID:11018052
- Ahnak: (TS22, immunohistochemistry) PMID:11284963
- Ahr: (TS24, immunohistochemistry) PMID:8589437
- Akt1: (TS27, immunohistochemistry) PMID:16287854
- Akt3: (TS27, immunohistochemistry) PMID:16287854
- Aktip: (TS23, RNA in situ) PMID:21267068
- Alox12b: (TS24, RNA in situ) PMID:9837935; (TS23, RNA in situ) PMID:9837935; 1 more
- Aloxe3: (TS26, RT-PCR) PMID:31356814; (TS26, western) PMID:23096701
- Amer1: (TS23, RNA in situ) PMID:20503382
- Ano1: (TS26, RNA in situ) PMID:19059364; (TS24, RNA in situ) PMID:18729231
- Ano10 (anoctamin 10): (TS26, RNA in situ) PMID:19059364
- Ano2: (TS24, RNA in situ) PMID:18729231
- Ano3: (TS24, RNA in situ) PMID:18729231; (TS26, RNA in situ) PMID:19059364
- Ano6: (TS26, RNA in situ) PMID:19059364; (TS24, RNA in situ) PMID:18729231
- Ano9: (TS24, RNA in situ) PMID:18729231
- Anxa1: (TS23, RNA in situ) PMID:21267068
- Anxa8: (TS24, RNA in situ) PMID:17082908
- Ap1m2 (adaptor protein complex AP-1, mu 2 subunit): (TS23, RNA in situ) PMID:21267068
- Ar: (TS26, immunohistochemistry) PMID:10409496
- Arg1: (TS23, RNA in situ) PMID:21267068
- Arhgef12 (Rho guanine nucleotide exchange factor 12): (TS22, immunohistochemistry) PMID:14513355; (TS24, immunohistochemistry) PMID:14513355; 2 more
- Arhgef18: (TS26, RT-PCR) PMID:21081122
- Arhgef19: (TS26, RT-PCR) PMID:20643356
- Arl8b: (TS23, RNA in situ) PMID:21267068
- Arnt: (TS27, RNA in situ) PMID:12502753; (TS22, RNA in situ) PMID:8589438; 4 more
- Arnt2: (TS25, RNA in situ) PMID:12502753
- Aspm: (TS24, RNA in situ) PMID:12351193
- Asprv1: (TS28, western) PMID:16837463
- Atoh1: (TS28, knock-in reporter) PMID:19782676
- Atp8a1: (TS28, knock-in reporter)
- Baalc: (TS23, immunohistochemistry) PMID:15749074
- Barx2: (TS22, RNA in situ) PMID:15728386; (TS28, knock-in reporter) PMID:15728386; 1 more
- Bcam: (TS25, immunohistochemistry) PMID:24036115
- Bcl11b: (TS26, immunohistochemistry) PMID:17631058; (TS24, immunohistochemistry) PMID:17631058; 3 more
- Bcl6: (TS22, RNA in situ) PMID:9642131; (TS23, RNA in situ) PMID:8912662
- Bdnf: (TS20, RNA in situ) PMID:18760367
- Birc5 (baculoviral IAP repeat-containing 5): (TS21, immunohistochemistry) PMID:25016959; (TS24, immunohistochemistry) PMID:25016959; 3 more
- Bmp4: (TS24, knock-in reporter) PMID:12054672
- Bmp6 (bone morphogenetic protein 6): (TS27, RNA in situ) PMID:2481605; (TS23, RNA in situ) PMID:2481605; 2 more
- Bmp7: (TS20, RNA in situ) PMID:7605753; (TS22, RNA in situ) PMID:7605753; 2 more
- Bmpr1b: (TS20, RNA in situ) PMID:7750489
- Bnc1: (TS27, immunohistochemistry) PMID:26923665; (TS27, immunohistochemistry) PMID:9810705; 2 more
- Bnip3: (TS22, RT-PCR) PMID:24402046
- Calca: (TS28, immunohistochemistry) PMID:1317267
- Calm4: (TS24, RNA in situ) PMID:12970338; (TS27, northern) PMID:15922673; 4 more
- Calm5: (TS24, RNA in situ) PMID:15922673; (TS27, immunohistochemistry) PMID:15922673; 4 more
- Cant1: (TS23, RNA in situ) PMID:21267068
- Capn2: (TS26, immunohistochemistry) PMID:19683220
- Carm1: (TS24, RT-PCR) PMID:21930775
- Casp14: (TS25, immunohistochemistry) PMID:16316411; (TS24, immunohistochemistry) PMID:16316411; 3 more
- Casp9: (TS28, RT-PCR) PMID:11526440
- Ccl17: (TS26, RT-PCR) PMID:19414552
- Ccl22: (TS26, RT-PCR) PMID:19414552
- Ccn2: (TS24, immunohistochemistry) PMID:18481203
- Ccn5: (TS24, immunohistochemistry) PMID:18481203
- Cd207: (TS28, immunohistochemistry) PMID:33542915; (TS28, immunohistochemistry) PMID:37576598
- Cd34: (TS23, RNA in situ) PMID:21267068
- Cd3g: (TS27, immunohistochemistry) PMID:33542915; (TS28, immunohistochemistry) PMID:33542915
- Cd44: (TS25, immunohistochemistry) PMID:15854028; (TS23, immunohistochemistry) PMID:15854028
- Cdc42: (TS27, immunohistochemistry) PMID:31410202; (TS25, immunohistochemistry) PMID:31410202; 1 more
- Cdca7l (cell division cycle associated 7 like): (TS23, RNA in situ) PMID:21267068
- Cdh1: (TS24, immunohistochemistry) PMID:30952667; (TS25, immunohistochemistry) PMID:9847250; 13 more
- Cdh3: (TS21, immunohistochemistry) PMID:9226036; (TS23, immunohistochemistry) PMID:9226036; 2 more
- Cdkn1a: (TS23, RNA in situ) PMID:7863329
- Cds1: (TS23, RNA in situ) PMID:21267068
- Cds2: (TS28, RNA in situ) PMID:16023307
- Cdsn: (TS28, immunohistochemistry) PMID:28095415; (TS26, RT-PCR) PMID:28650975; 1 more
- Ceacam1: (TS23, immunohistochemistry) PMID:8896983; (TS23, RNA in situ) PMID:8896983
- Cebpa (CCAAT/enhancer binding protein alpha): (TS23, RNA in situ) PMID:21267068; (TS24, immunohistochemistry) PMID:36330928; 2 more
- Celsr1 (cadherin, EGF LAG seven-pass G-type receptor 1): (TS26, RT-PCR) PMID:20643356
- Celsr2: (TS28, knock-in reporter)
- Cers2: (TS26, western) PMID:23096701
- Cers3: (TS26, RT-PCR) PMID:31356814
- Cfap57: (TS23, RNA in situ) PMID:21574244
- Cfdp1: (TS24, RNA in situ) PMID:10415329
- Chd3: (TS24, RT-PCR) PMID:21930775
- Chd4: (TS24, RT-PCR) PMID:21930775
- Chst3: (TS28, knock-in reporter)
- Ciao1: (TS23, RNA in situ) PMID:21267068
- Clca2: (TS28, knock-in reporter)
- Cldn1: (TS25, immunohistochemistry) PMID:17182288; (TS23, RNA in situ) PMID:21267068; 2 more
- Cldn11 (claudin 11): (TS22, immunohistochemistry) PMID:17182288; (TS23, immunohistochemistry) PMID:17182288; 2 more
- Cldn18: (TS24, immunohistochemistry) PMID:17182288; (TS22, immunohistochemistry) PMID:17182288; 4 more
- Cldn4: (TS23, RNA in situ) PMID:21267068
- Cldn6 (claudin 6): (TS21, immunohistochemistry) PMID:17182288; (TS20, immunohistochemistry) PMID:17182288; 5 more
- Clmn: (TS23, northern) PMID:11386753
- Clu: (TS22, RNA in situ) PMID:8354695; (TS26, RNA in situ) PMID:8354695; 1 more
- Col17a1 (collagen, type XVII, alpha 1): (TS23, RNA in situ) PMID:21267068
- Col1a1: (TS22, RNA in situ) PMID:1879363
- Col23a1: (TS26, immunohistochemistry) PMID:16728390
- Col2a1: (TS22, RNA in situ) PMID:1879363
- Col6a1: (TS23, RT-PCR) PMID:16880404
- Col7a1: (TS27, immunohistochemistry) PMID:9151677
- Coro7: (TS24, immunohistochemistry) PMID:15327992
- Cpz (carboxypeptidase Z): (TS28, immunohistochemistry) PMID:11287206
- Cracd (capping protein inhibiting regulator of actin): (TS27, RNA in situ) PMID:31234534
- Crb1: (TS22, RNA in situ) PMID:14684155; (TS22, immunohistochemistry) PMID:14684155; 1 more
- Crebbp: (TS24, immunohistochemistry) PMID:10610021; (TS26, immunohistochemistry) PMID:10610021
- Crim1: (TS20, knock-in reporter) PMID:17106887; (TS25, knock-in reporter) PMID:17106887
- Crnn: (TS28, immunohistochemistry) PMID:24780931; (TS24, immunohistochemistry) PMID:24780931
- Csnk2a1: (TS26, RNA in situ) PMID:8184654; (TS26, immunohistochemistry) PMID:8184654
- Csnk2b: (TS26, RNA in situ) PMID:8184654; (TS26, immunohistochemistry) PMID:8184654
- Cthrc1: (TS28, immunohistochemistry) PMID:16678498
- Ctnna1 (catenin alpha 1): (TS25, immunohistochemistry) PMID:9847250; (TS26, immunohistochemistry) PMID:21844209; 1 more
- Ctnnb1: (TS23, immunohistochemistry) PMID:31410202; (TS23, immunohistochemistry) PMID:11371349; 9 more
- Cwc25: (TS23, RNA in situ) PMID:21267068
- Cx3cl1: (TS23, RNA in situ) PMID:21267068
- Cxadr: (TS23, RNA in situ) PMID:21267068
- Cxcl16: (TS26, immunohistochemistry) PMID:25209981; (TS25, immunohistochemistry) PMID:25209981
- Cxcl2 (C-X-C motif chemokine ligand 2): (TS22, immunohistochemistry) PMID:11444905
- Cxcr2: (TS21, immunohistochemistry) PMID:11444905
- Cyld: (TS23, RNA in situ) PMID:21267068
- Cyp2b19: (TS23, RNA in situ) PMID:9822682
- Dap3 (death associated protein 3): (TS25, RNA in situ) PMID:11017876
- Dapl1: (TS23, immunohistochemistry) PMID:15920738; (TS26, immunohistochemistry) PMID:15920738; 4 more
- Dbr1: (TS23, RNA in situ) PMID:21267068
- Dcaf4: (TS23, RNA in situ) PMID:21267068
- Dct (dopachrome tautomerase): (TS27, immunohistochemistry) PMID:18632629; (TS20, RNA in situ) PMID:12925592; 3 more
- Defb1: (TS26, RT-PCR) PMID:28650975
- Dennd2c: (TS23, RNA in situ) PMID:21267068
- Dgat1: (TS27, RT-PCR) PMID:14668353
- Dgat2: (TS27, RT-PCR) PMID:14668353; (TS23, RNA in situ) PMID:21267068
- Dgkq: (TS22, RT-PCR) PMID:24079595; (TS26, immunohistochemistry) PMID:24079595; 3 more
- Dkk4: (TS21, RNA in situ) PMID:28700594
- Dlg1: (TS22, knock-in reporter) PMID:11238884
- Dll1: (TS21, knock-in reporter) PMID:10473134; (TS23, knock-in reporter) PMID:10473134
- Dlx3: (TS27, northern) PMID:9874789
- Dmkn (dermokine): (TS23, RNA in situ) PMID:17330888
- Dnm2 (dynamin 2): (TS26, immunohistochemistry) PMID:17036050
- Dpp6: (TS21, RNA in situ) PMID:20817268
- Dsc1: (TS25, immunohistochemistry) PMID:9847250; (TS27, western) PMID:23108156; 1 more
- Dsc2: (TS23, RNA in situ) PMID:21267068; (TS25, immunohistochemistry) PMID:9847250
- Dsc3: (TS27, western) PMID:23108156; (TS25, immunohistochemistry) PMID:9847250
- Dsg1a: (TS28, immunohistochemistry) PMID:16837463; (TS28, immunohistochemistry) PMID:28095415; 5 more
- Dsg1b: (TS28, RT-PCR) PMID:12787123; (TS28, immunohistochemistry) PMID:28095415
- Dsg1c: (TS28, RT-PCR) PMID:12787123; (TS28, immunohistochemistry) PMID:28095415
- Dsg2 (desmoglein 2): (TS27, western) PMID:23108156; (TS28, RT-PCR) PMID:12787123; 1 more
- Dsg3: (TS27, western) PMID:23108156; (TS27, immunohistochemistry) PMID:15797384; 3 more
- Dsg4 (desmoglein 4): (TS28, RT-PCR) PMID:12787123
- Dsp: (TS26, immunohistochemistry) PMID:21844209; (TS23, RNA in situ) PMID:21267068; 5 more
- Dst: (TS22, RNA in situ) PMID:11514586
- Dstn: (TS22, RNA in situ) PMID:11809832; (TS23, RNA in situ) PMID:11809832; 2 more
- Dstyk: (TS26, immunohistochemistry) PMID:23862974
- Dtna: (TS27, immunohistochemistry) PMID:15261837
- E2f2: (TS23, RNA in situ) PMID:9149906; (TS21, RNA in situ) PMID:9149906; 1 more
- E2f4: (TS21, RNA in situ) PMID:9149906; (TS23, RNA in situ) PMID:9149906
- E2f5: (TS23, RNA in situ) PMID:9149906; (TS21, RNA in situ) PMID:9149906; 2 more
- Eda (ectodysplasin-A): (TS27, RNA in situ) PMID:11973284
- Edar: (TS23, RNA in situ) PMID:10431242
- Edn1: (TS23, RNA in situ) PMID:21267068
- Egfl6: (TS23, RNA in situ) PMID:21267068
- Egfr (epidermal growth factor receptor): (TS22, immunohistochemistry) PMID:17960183; (TS22, immunohistochemistry) PMID:27105606; 6 more
- Elf1: (TS23, RNA in situ) PMID:21267068
- Elf5: (TS26, RT-PCR) PMID:28650975
- Eln: (TS27, RNA in situ) PMID:15900406
- Elovl1: (TS26, RT-PCR) PMID:31356814
- Elovl4: (TS26, RT-PCR) PMID:31356814
- Emd: (TS23, RNA in situ) PMID:21267068
- Ep300: (TS24, immunohistochemistry) PMID:10610021; (TS26, immunohistochemistry) PMID:10610021; 1 more
- Epas1: (TS23, RNA in situ) PMID:9178256
- Epcam: (TS23, RNA in situ) PMID:21267068
- Epha2 (Eph receptor A2): (TS23, RNA in situ) PMID:7609620
- Eppk1: (TS23, RNA in situ) PMID:21267068
- Eps8l2: (TS23, RNA in situ) PMID:21267068
- Erbb2: (TS22, immunohistochemistry) PMID:17960183; (TS21, immunohistochemistry) PMID:42060361; 3 more
- Erbb3: (TS21, immunohistochemistry) PMID:17960183; (TS22, immunohistochemistry) PMID:17960183; 1 more
- Erbb4: (TS20, immunohistochemistry) PMID:17960183; (TS21, immunohistochemistry) PMID:17960183; 1 more
- Esrp2: (TS23, RNA in situ) PMID:21267068
- Esrra: (TS25, RNA in situ) PMID:9256346; (TS21, RNA in situ) PMID:9256346; 1 more
- Ezh2: (TS22, immunohistochemistry) PMID:19303854; (TS24, immunohistochemistry) PMID:19303854
- Ezr: (TS23, RNA in situ) PMID:21267068
- F2r: (TS24, RNA in situ) PMID:8291612
- F2rl1: (TS26, immunohistochemistry) PMID:19414552; (TS26, RT-PCR) PMID:19414552
- F2rl2: (TS23, RNA in situ) PMID:15457341
- F3: (TS22, immunohistochemistry) PMID:8686734; (TS24, RNA in situ) PMID:8291612; 1 more
- Fabp4 (fatty acid binding protein 4, adipocyte): (TS24, immunohistochemistry) PMID:23555789; (TS26, immunohistochemistry) PMID:23555789; 1 more
- Fabp5: (TS25, immunohistochemistry) PMID:18805411; (TS27, immunohistochemistry) PMID:18805411; 1 more
- Fam20b: (TS24, RNA in situ) PMID:40362273; (TS23, RNA in situ) PMID:40362273
- Fat2: (TS23, RNA in situ) PMID:21267068
- Fermt3: (TS28, western) PMID:16876785
- Fgf10: (TS25, immunohistochemistry) PMID:10984614; (TS25, RNA in situ) PMID:10984614
- Fgf2: (TS24, immunohistochemistry) PMID:11819092; (TS21, RNA in situ) PMID:9178765
- Fgf22: (TS24, RNA in situ) PMID:12837279; (TS28, RNA in situ) PMID:12837279
- Fgfbp1: (TS22, immunohistochemistry) PMID:11819092; (TS25, RNA in situ) PMID:9178765; 4 more
- Fgfr1: (TS26, immunohistochemistry) PMID:27756203; (TS24, immunohistochemistry) PMID:27756203
- Fgfr2: (TS26, immunohistochemistry) PMID:27756203; (TS24, RNA in situ) PMID:7655084; 6 more
- Fgfr3: (TS26, RNA in situ) PMID:9032024
- Firre: (TS23, RNA in situ) PMID:21267068
- Fkbp5: (TS26, western) PMID:28650975; (TS26, immunohistochemistry) PMID:28650975
- Flg: (TS27, western) PMID:32884021; (TS26, western) PMID:28369476; 29 more
- Fn1: (TS23, immunohistochemistry) PMID:8937746; (TS24, immunohistochemistry) PMID:7813040; 2 more
- Fos: (TS24, immunohistochemistry) PMID:1909952; (TS25, immunohistochemistry) PMID:1909952
- Fosl2: (TS25, RNA in situ) PMID:7700631; (TS24, RNA in situ) PMID:7700631; 3 more
- Foxj2: (TS22, RNA in situ) PMID:11025217
- Foxn1 (forkhead box N1): (TS24, immunohistochemistry) PMID:33369874; (TS22, RNA in situ) PMID:10559501
- Fras1: (TS20, RNA in situ) PMID:12766769; (TS23, immunohistochemistry) PMID:24143185; 11 more
- Frem1: (TS23, immunohistochemistry) PMID:17240369; (TS25, immunohistochemistry) PMID:17462874; 8 more
- Frem2: (TS23, RT-PCR) PMID:16880404; (TS25, immunohistochemistry) PMID:17462874; 2 more
- Frem3: (TS28, immunohistochemistry) PMID:17462874; (TS22, immunohistochemistry) PMID:17251066; 1 more
- Fst: (TS20, RNA in situ) PMID:7821227
- Fzd10: (TS26, RNA in situ) PMID:15245425; (TS28, knock-in reporter)
- Fzd6: (TS22, RNA in situ) PMID:15245425; (TS26, RNA in situ) PMID:15245425; 1 more
- Gabbr1: (TS28, knock-in reporter)
- Gabpb2: (TS24, RT-PCR) PMID:21930775
- Gabrp: (TS28, knock-in reporter)
- Gata3: (TS23, knock-in reporter) PMID:12923059; (TS25, RNA in situ) PMID:12923059; 2 more
- Gba1: (TS26, western) PMID:24293640; (TS28, RNA in situ) PMID:11749048; 6 more
- Gba2: (TS26, western) PMID:23096701
- Gcat: (TS23, RNA in situ) PMID:21267068
- Gja1: (TS26, immunohistochemistry) PMID:12435353; (TS21, immunohistochemistry) PMID:9415427; 6 more
- Gjb2: (TS24, immunohistochemistry) PMID:9415427; (TS25, immunohistochemistry) PMID:9415427; 4 more
- Gjb5: (TS28, knock-in reporter) PMID:17961533; (TS28, immunohistochemistry) PMID:17961533
- Gpsm2: (TS24, immunohistochemistry) PMID:25016959; (TS23, immunohistochemistry) PMID:25016959
- Gpx1: (TS25, RNA in situ) PMID:15789223
- Gpx2 (glutathione peroxidase 2): (TS23, RNA in situ) PMID:21323725; (TS25, RNA in situ) PMID:21323725
- Gpx3: (TS24, RNA in situ) PMID:9508085
- Gpx4: (TS26, RNA in situ) PMID:16458079
- Gpx7: (TS23, RNA in situ) PMID:21267068
- Grb14: (TS22, immunohistochemistry) PMID:39343875
- Grem2 (gremlin 2, DAN family BMP antagonist): (TS26, RNA in situ) PMID:19073177
- Grhl1: (TS23, RNA in situ) PMID:12175488
- Grhl3: (TS26, RNA in situ) PMID:20654612; (TS26, RT-PCR) PMID:21081122; 2 more
- Grn: (TS23, knock-in reporter) PMID:20737593; (TS23, RNA in situ) PMID:12889069; 1 more
- Gsk3b: (TS28, knock-in reporter)
- Gstt3: (TS23, RNA in situ) PMID:21267068
- Gtf2i (general transcription factor II I): (TS23, immunohistochemistry) PMID:20642858; (TS24, immunohistochemistry) PMID:20642858
- Gtf2ird1: (TS28, immunohistochemistry) PMID:12971990; (TS27, immunohistochemistry) PMID:12971990
- H2-M2: (TS27, immunohistochemistry) PMID:33542915; (TS28, immunohistochemistry) PMID:33542915
- Has1: (TS23, immunohistochemistry) PMID:24057227; (TS25, immunohistochemistry) PMID:24057227
- Has2: (TS23, immunohistochemistry) PMID:24057227; (TS25, immunohistochemistry) PMID:24057227
- Has3: (TS23, immunohistochemistry) PMID:24057227; (TS25, immunohistochemistry) PMID:24057227
- Hes3: (TS20, RNA in situ) PMID:9152013; (TS24, RNA in situ) PMID:9152013
- Hip1r: (TS23, RNA in situ) PMID:21267068
- Hmcn2: (TS27, immunohistochemistry) PMID:34504132; (TS24, RNA in situ) PMID:34504132; 3 more
- Hmga1: (TS23, RNA in situ) PMID:21267068; (TS25, RNA in situ) PMID:8957086
- Hmga1b: (TS23, RNA in situ) PMID:21267068
- Hmga2: (TS22, immunohistochemistry) PMID:23307470
- Hmgn1: (TS28, immunohistochemistry) PMID:19303948; (TS27, immunohistochemistry) PMID:19303948
- Hmgn2: (TS28, immunohistochemistry) PMID:19303948
- Hook2: (TS23, RNA in situ) PMID:21267068
- Hoxa11: (TS24, RNA in situ) PMID:7789268
- Hoxa11os: (TS24, RNA in situ) PMID:7789268
- Hoxa4: (TS27, RNA in situ) PMID:11091084
- Hoxa9: (TS23, RNA in situ) PMID:21267068
- Hoxc8: (TS24, RNA in situ) PMID:7779685; (TS26, RNA in situ) PMID:7779685
- Hoxd11 (homeobox D11): (TS28, RNA in situ) PMID:7779685; (TS24, RNA in situ) PMID:7779685
- Hoxd9: (TS28, RNA in situ) PMID:7779685
- Hpn: (TS26, immunohistochemistry) PMID:8346233
- Hr: (TS26, RNA in situ) PMID:10536052; (TS24, RNA in situ) PMID:10536052; 1 more
- Hrk: (TS26, RNA in situ) PMID:9555074
- Hrnr: (TS27, RNA in situ) PMID:11572870; (TS23, northern) PMID:11572870; 2 more
- Hsp90b1: (TS23, RNA in situ) PMID:21267068
- Htra1: (TS20, RNA in situ) PMID:14973287
- Icam1 (intercellular adhesion molecule 1): (TS26, RT-PCR) PMID:19414552; (TS26, immunohistochemistry) PMID:20703245; 2 more
- Id1: (TS22, immunohistochemistry) PMID:36330928; (TS24, immunohistochemistry) PMID:36330928; 3 more
- Ifi202b (interferon activated gene 202B): (TS23, RNA in situ) PMID:21267068
- Ifitm7: (TS23, RNA in situ) PMID:21267068
- Ifnlr1: (TS23, RNA in situ) PMID:21267068
- Ift27: (TS26, RT-PCR) PMID:26023097; (TS26, RNA in situ) PMID:26023097
- Igf1r: (TS27, immunohistochemistry) PMID:14513355
- Igf2bp1: (TS20, immunohistochemistry) PMID:9891060
- Il11ra2: (TS26, RNA in situ) PMID:7813775
- Il1b: (TS26, immunohistochemistry) PMID:19414552; (TS26, RT-PCR) PMID:19414552
- Il1rl1: (TS26, immunohistochemistry) PMID:7883081; (TS26, RNA in situ) PMID:7883081
- Ipo13: (TS23, RNA in situ) PMID:17673451
- Iqgap2: (TS23, RNA in situ) PMID:15457341
- Irf6: (TS24, immunohistochemistry) PMID:20424325; (TS23, RNA in situ) PMID:21267068
- Irx1: (TS23, RNA in situ) PMID:21267068; (TS21, RNA in situ) PMID:11520674
- Irx2 (Iroquois homeobox 2): (TS23, RNA in situ) PMID:21267068; (TS21, RNA in situ) PMID:11520674
- Irx3: (TS21, RNA in situ) PMID:11520674
- Irx4: (TS23, RNA in situ) PMID:21267068; (TS21, RNA in situ) PMID:11520674
- Irx5: (TS21, RNA in situ) PMID:11520674
- Irx6: (TS21, RNA in situ) PMID:11520674
- Itga2: (TS24, RNA in situ) PMID:7521231
- Itga3: (TS23, RNA in situ) PMID:21267068; (TS25, immunohistochemistry) PMID:24036115
- Itga6: (TS20, immunohistochemistry) PMID:8573717; (TS20, immunohistochemistry) PMID:15739233; 1 more
- Itgb4: (TS28, immunohistochemistry) PMID:19303854; (TS23, immunohistochemistry) PMID:25016959; 10 more
- Ivl: (TS28, immunohistochemistry) PMID:16837463; (TS28, immunohistochemistry) PMID:11371349; 20 more
- Jag1: (TS23, RNA in situ) PMID:21267068
- Jun: (TS28, western) PMID:12791271; (TS27, immunohistochemistry) PMID:19303854; 1 more
- Jup: (TS26, immunohistochemistry) PMID:21844209; (TS27, western) PMID:23108156; 4 more
- Kank1: (TS23, RNA in situ) PMID:21267068
- Kcnh2: (TS21, RNA in situ) PMID:14643686
- Kcnh6: (TS21, RNA in situ) PMID:14643686
- Kcnh7: (TS21, RNA in situ) PMID:14643686
- Kcnip1: (TS23, RNA in situ) PMID:21267068
- Kdf1: (TS20, immunohistochemistry) PMID:24075906; (TS28, knock-in reporter) PMID:24075906
- Kit: (TS27, immunohistochemistry) PMID:7958926; (TS25, RNA in situ) PMID:1713863; 5 more
- Kitl: (TS20, immunohistochemistry) PMID:10364428
- Klf13: (TS24, RNA in situ) PMID:11335124
- Klf4 (Kruppel-like transcription factor 4 (gut)): (TS24, RNA in situ) PMID:10767086; (TS24, RNA in situ) PMID:10431239; 1 more
- Klf5: (TS25, RNA in situ) PMID:10767086
- Klf9: (TS21, RNA in situ) PMID:11335124; (TS24, RNA in situ) PMID:11335124
- Klk7: (TS24, RNA in situ) PMID:20513444
- Kpna1: (TS23, RNA in situ) PMID:21267068
- Kremen2 (kringle containing transmembrane protein 2): (TS23, RNA in situ) PMID:21267068
- Krit1 (KRIT1, ankyrin repeat containing): (TS26, RNA in situ) PMID:12204286; (TS28, RNA in situ) PMID:12204286; 2 more
- Krt1: (TS23, immunohistochemistry) PMID:26023097; (TS23, immunohistochemistry) PMID:31410202; 26 more
- Krt10: (TS24, northern) PMID:9665399; (TS24, northern) PMID:10527845; 25 more
- Krt13: (TS23, RNA in situ) PMID:21267068
- Krt14: (TS21, immunohistochemistry) PMID:17182288; (TS21, immunohistochemistry) PMID:18805411; 61 more
- Krt15: (TS22, immunohistochemistry) PMID:21373883; (TS23, immunohistochemistry) PMID:31410202; 4 more
- Krt16: (TS23, RNA in situ) PMID:21267068
- Krt17: (TS24, immunohistochemistry) PMID:9786956; (TS20, immunohistochemistry) PMID:9786956; 3 more
- Krt18: (TS24, immunohistochemistry) PMID:17330888; (TS24, immunohistochemistry) PMID:21930775; 6 more
- Krt19: (TS25, immunohistochemistry) PMID:31410202; (TS23, immunohistochemistry) PMID:31410202
- Krt4: (TS23, RNA in situ) PMID:21267068
- Krt5: (TS27, immunohistochemistry) PMID:8707838; (TS23, RNA in situ) PMID:7525178; 16 more
- Krt6: (TS23, immunohistochemistry) PMID:31410202; (TS23, immunohistochemistry) PMID:19937336; 13 more
- Krt6a (keratin 6A): (TS23, immunohistochemistry) PMID:17673451; (TS23, RNA in situ) PMID:21267068; 3 more
- Krt6b: (TS23, RNA in situ) PMID:11118885
- Krt7: (TS23, RNA in situ) PMID:21267068
- Krt77: (TS24, RNA in situ) PMID:17330888; (TS26, RT-PCR) PMID:28650975
- Krt8: (TS26, immunohistochemistry) PMID:7544943; (TS21, immunohistochemistry) PMID:7544943; 9 more
- Krtap13: (TS28, RNA in situ) PMID:9665399; (TS23, northern) PMID:9665399; 2 more
- Lama1: (TS25, RNA in situ) PMID:8719886; (TS22, RNA in situ) PMID:8719886; 1 more
- Lama3 (laminin, alpha 3): (TS23, RT-PCR) PMID:16880404; (TS24, immunohistochemistry) PMID:8081888; 2 more

Identifier: EMAPA:17528
Parent terms: part of skin; part of integument
Child terms with annotated genes: physiological umbilical hernia epidermis (10); limb epidermis (40); epidermis basal layer (110); epidermis spinous layer (35); epidermis granular layer (41); epidermis cornified layer (20); epidermis stratum lucidum (2); epidermis suprabasal layer (45); tail epidermis (1); periderm (34); epidermis intermediate layer (1); interfollicular epidermis (11)
